# Corneal astigmatism

Organism: Homo sapiens
Source: Human Phenotype Ontology gene annotations

A type of refractive error related abnormal curvatures on the anterior or posterior surface of the cornea.

Genes with this phenotype in their diseases (2):
- PITX2 (paired like homeodomain 2): ring dermoid of cornea (OMIM:180550)
- HGD (homogentisate 1,2-dioxygenase): Alkaptonuria (ORPHA:56, occasional)

Identifier: HP:0025612
Parent terms: is a Astigmatism
